Gene set: abnormality of skin physiology
Species: Homo sapiens
Database: Harmonizome dataset HPO Gene-Disease Associations
Description: Any abnormality of the physiological function of the skin. (Human Phenotype Ontology, HP_0011122)
Link: http://compbio.charite.de/hpoweb/showterm?id=HP:0011122
Set type: phenotype
Association: gene-phenotype associations by mapping disease genes to disease phenotypes
Measurement: association by data aggregation

Genes (232):
TRAF3IP2, CERS3, SPINK5, PEPD, IL2RG, PIK3R1, GNA11, BAAT, KIT, TRPM1, TCF3, NRAS, NLRP3, SRD5A3, HLA-DRA, SAT1, MCCC2, C4A, IL23R, ATP2A2, RBCK1, GP1BB, TMC6, ADA, CD79A,
STAT3, ZNF750, HLA-B, CCBE1, SNRPE, AK2, AQP5, DSG1, BTD, MPL, CDSN, HLA-DRB1, WNT4, ARID1B, TET2, EBP, BLNK, PNPLA1, GJB3, APCDD1, ABCC6, HDAC4, HFE, CASP8, RFX5,
ABCB11, ABCA12, NCF2, MNX1, SDHC, IL31RA, CIITA, IL10RA, LYST, SDHB, KRT9, SLC39A4, H6PD, SCN9A, DOCK8, CD79B, PRKACA, PRTN3, EPG5, LPIN2, CYBB, MEIS2, RBM8A, LHCGR, NIPAL4,
KIF11, COL7A1, ABCB4, PDGFRA, PKP1, ALAS2, AGA, MIF, FECH, IGHV4-34, GJB4, LRRC8A, APOA1, KRT1, FGFR2, PIGA, FERMT1, RAG2, IFIH1, HIRA, KRT10, TRPV3, LBR, TMC8, IKBKG,
LIPH, GATA3, SMARCA2, UFD1, FLG, RAG1, NSUN2, GTF2H5, UBE3B, PAH, CLEC7A, PI3, PSEN1, CTSC, IL6, STAT1, PTPN22, ALOX12B, CARD14, PSMB8, HPGD, BRAF, PTPRC, LPAR6, GNPTAB,
RFXANK, NSDHL, UROD, PSENEN, DHCR7, RMRP, ERCC3, PTPN3, HLCS, CYP7B1, CHST14, SLCO2A1, FAT4, ATP8B1, TJP2, CTLA4, PGM3, PCCB, DSG4, IL17F, EPOR, OSMR, COX4I2, CFI, SUOX,
TLR4, ADAM17, SHOC2, CHD7, KANSL1, WNT10A, EDARADD, BTK, DCLRE1C, IGLL1, HLA-DPB1, TGM1, GNPTG, NOD2, IL17RA, TBX1, RPL21, SDHA, SH3PXD2B, TNFRSF1A, IL10, ECM1, ERCC2, ADA2, GLUL,
MC1R, HLA-DQB1, FH, MVK, TRAF6, SLC30A2, CARD9, PCCA, IL7R, IL36RN, PAPSS2, THPO, WAS, JAK2, C5, LYZ, CYP4F22, CYBA, FAM111B, LIPA, CD3G, GJC2, GJB2, EDAR, CASR,
DNASE1L3, NCF1, ALAD, WIPF1, FOXP3, AIRE, HSD3B7, KRT16, IL12RB2, ZAP70, EPHX1, MMP1, NCF4, MBTPS2, SLC6A19, EDA, COMT, LIG4, TP63, LIPN, PSTPIP1, ALOXE3, RFXAP, ARVCF, STAT4,
LMBRD1, IGHM, AIP, KRT5, FGA, SBDS, MEFV
